Organism: Mus musculus
Source: singleCellBase
Tissue: Brain

Markers, PMID 31341285 (1):
Pax6

Cell type: Unipolar brush cells_granule neuron intermediate cells (ubc/gn int), Brain
Papers: Resolving medulloblastoma cellular architecture by single-cell genomics
